Organism: Rattus norvegicus
Source: Rat Genome Database disease ontology annotations
Evidence codes: ISO sequence orthology

Genes annotated directly (3):
- Anxa2 (annexin A2): disease progression, ISO PMID:20970165
- Tp53 (tumor protein p53): ISO PMID:22575263 | treatment, ISO PMID:23369851
- Anxa1 (annexin A1): ISO PMID:20970165

Disease: paranasal sinus benign neoplasm
Identifier: DOID:1350
Parent terms: is a respiratory system benign neoplasm; is a Paranasal Sinus Neoplasms
